S100A9 (Homo sapiens): relations recorded in MSigDB transcription factor motif sets

S100A9 has its expression controlled by CBFA2T2; CBFA2T3; CEBPA; CEBPB; CEBPD; DDIT3; ETS2; RUNX1; STAT5A; TCF3; ZEB1.